Organism: Homo sapiens
Source: Harmonizome dataset GO Molecular Function Annotations 2023
Set type: molecular function
Association: gene-molecular function associations from curated gene annotations
Measurement: association by literature curation

Genes (9):
PDSS1, GGPS1, COX10, COQ2, NUS1P3, DHDDS, FDPS, UBIAD1, PDSS2

Gene set: prenyltransferase activity
Catalysis of the transfer of a prenyl group from one compound (donor) to another (acceptor). (Gene Ontology, GO_0004659)
Link: http://amigo.geneontology.org/amigo/term/GO:0004659
